Organism: Caenorhabditis elegans
Source: WormEnrichr library GO Molecular Function 2018
Set type: genes annotated to a Gene Ontology molecular function

Genes (10):
xpg-1 eme-1 spo-11 mus-81 him-18 gen-1 nuc-1 crn-6 crn-7 slx-1

Gene set: endodeoxyribonuclease activity, producing 3'-phosphomonoesters (GO:0016889)
